# Graves' disease

Organism: Mus musculus
Source: Rat Genome Database disease ontology annotations
Evidence codes: IMP mutant phenotype; ISO sequence orthology

An autoimmune disease of endocrine system that involves production of excessive amount of thyroid hormones, located in thyroid gland.

Genes annotated directly (65):
- Adipoq (adiponectin, C1Q and collagen domain containing): ISO PMID:20583542 | severity, ISO PMID:18997483
- Adrb2 (adrenergic receptor, beta 2): susceptibility, ISO PMID:17143563
- Alpl (alkaline phosphatase, liver/bone/kidney): ISO from ClinVar PMID:10332035
- Arid5b (AT-rich interaction domain 5B): ISO from CTD PMID:22446963
- B3gnt2 (UDP-GlcNAc:betaGal beta-1,3-N-acetylglucosaminyltransferase 2): ISO from CTD PMID:22446963
- Btnl2 (butyrophilin-like 2): onset, ISO PMID:24684463
- C4a (complement C4A): ISO PMID:21943165
- C4b (complement C4B): ISO PMID:21943165
- Cat (catalase): treatment, ISO PMID:12919155
- Cd4 (CD4 antigen): ISO from CTD PMID:33132244
- Cd40 (CD40 antigen): ISO PMID:12593727 | onset, ISO PMID:18755875
- Cd40lg (CD40 ligand): treatment, ISO PMID:8875745
- Col4a1 (collagen, type IV, alpha 1): ISO from ClinVar PMID:25741868
- Ctla4 (cytotoxic T-lymphocyte-associated protein 4): ISO PMID:10369864; ISO from CTD PMID:19731979; ISO PMID:9398726; 1 more | susceptibility, ISO PMID:10404810; ISO PMID:12780750; ISO PMID:14986169; 2 more
- Cyp1a1 (cytochrome P450, family 1, subfamily a, polypeptide 1): ISO PMID:19903800
- Dnmt1 (DNA methyltransferase 1): treatment, ISO PMID:23039890
- Eng (endoglin): ISO from ClinVar PMID:17576681
- Esr2 (estrogen receptor 2 (beta)): susceptibility, ISO PMID:17941906
- Fas (Fas cell surface death receptor): ISO PMID:11422195
- Fkbp1b (FK506 binding protein 1b): ISO PMID:15497458
- Gc (vitamin D binding protein): ISO from CTD PMID:12050214 | susceptibility, ISO PMID:12050214; ISO PMID:16868893
- Gstp1 (glutathione S-transferase, pi 1): susceptibility, ISO PMID:17980001
- H2-Aa (histocompatibility 2, class II antigen A, alpha): susceptibility, ISO PMID:8706297
- H2-Ab1 (histocompatibility 2, class II antigen A, beta 1): susceptibility, ISO PMID:10468909; ISO PMID:11272094
- H2-Eb1 (histocompatibility 2, class II antigen E beta): susceptibility, ISO PMID:11263477; ISO PMID:15219383; ISO PMID:21307958
- H2-M2 (histocompatibility 2, M region locus 2): ISO PMID:8894996 | onset, ISO PMID:2401095 | susceptibility, ISO PMID:12694583; ISO PMID:23329888; ISO PMID:8096501
- H2-Q4 (histocompatibility 2, Q region locus 4): ISO PMID:8894996 | onset, ISO PMID:2401095 | susceptibility, ISO PMID:12694583; ISO PMID:23329888; ISO PMID:8096501
- Icam1 (intercellular adhesion molecule 1): ISO PMID:12357047 | onset, ISO PMID:14557478
- Ifih1 (interferon induced with helicase C domain 1): ISO from CTD PMID:17535987
- Ifng (interferon gamma): IMP PMID:15544617; ISO PMID:2125901; ISO from CTD PMID:33132244 | susceptibility, ISO PMID:16970687; ISO PMID:9848715 | treatment, ISO PMID:15068623
- Igf1 (insulin-like growth factor 1): ISO PMID:9857239
- Igf1r (insulin-like growth factor I receptor): ISO PMID:18832736
- Il10 (interleukin 10): ISO PMID:19250272; ISO PMID:19882211; ISO PMID:21424183
- Il13 (interleukin 13): disease progression, ISO PMID:21235536 | susceptibility, ISO PMID:15483090
- Il17a (interleukin 17A): ISO from CTD PMID:33132244 | susceptibility, ISO PMID:22816799
- Il18 (interleukin 18): ISO PMID:12689659
- Il1b (interleukin 1 beta): ISO PMID:16025481; ISO PMID:2674184
- Il2 (interleukin 2): ISO PMID:2279527
- Il23r (interleukin 23 receptor): susceptibility, ISO PMID:18073300
- Il3 (interleukin 3): ISO PMID:20332709
- Il4 (interleukin 4): ISO from CTD PMID:33132244
- Il6 (interleukin 6): ISO from CTD PMID:16372246; ISO PMID:21235536 | disease progression, ISO PMID:12818091
- Il6ra (interleukin 6 receptor, alpha): ISO from CTD PMID:16372246 | disease progression, ISO PMID:12818091
- Itgb3 (integrin beta 3): ISO PMID:23109646
- Lta (lymphotoxin A): ISO PMID:1346144
- Mthfr (methylenetetrahydrofolate reductase): susceptibility, ISO PMID:20941748
- Ogg1 (8-oxoguanine DNA-glycosylase 1): ISO PMID:21465496
- Pdcd1 (programmed cell death 1): ISO from CTD PMID:33132244
- Ptpn22 (protein tyrosine phosphatase, non-receptor type 22 (lymphoid)): ISO PMID:15504986; ISO PMID:18687223; ISO from CTD PMID:21190368
- Rnaset2a (ribonuclease T2A): ISO from CTD PMID:21841780
- Rspo4 (R-spondin 4): ISO from ClinVar PMID:25741868
- Serpine1 (serine (or cysteine) peptidase inhibitor, clade E, member 1): ISO PMID:22385289 | treatment, ISO PMID:11980614
- Stat4 (signal transducer and activator of transcription 4): IMP PMID:16195404
- Stat6 (signal transducer and activator of transcription 6): IMP PMID:15117875
- Tg (thyroglobulin): ISO PMID:14636875; ISO PMID:22662162; ISO from CTD PMID:33132244; 1 more | treatment, ISO PMID:17550957
- Tgfb1 (transforming growth factor, beta 1): ISO from CTD PMID:33132244
- Tnf (tumor necrosis factor): susceptibility, ISO PMID:15219383; ISO PMID:17348243; ISO PMID:19732761
- Tnfrsf8 (tumor necrosis factor receptor superfamily, member 8): ISO from CTD PMID:16372246
- Tnfsf8 (tumor necrosis factor (ligand) superfamily, member 8): ISO from CTD PMID:16372246
- Tpo (thyroid peroxidase): ISO from CTD PMID:33132244
- Trp53 (transformation related protein 53): susceptibility, ISO PMID:17980001
- Tshb (thyroid stimulating hormone, beta subunit): ISO from CTD PMID:33132244
- Tshr (thyroid stimulating hormone receptor): IMP PMID:23538203; ISO PMID:11887032; ISO PMID:19244275; 5 more | treatment, ISO PMID:24518168
- Vdr (vitamin D (1,25-dihydroxyvitamin D3) receptor): ISO PMID:11134121; ISO from GAD PMID:15118671; ISO PMID:16100768; 2 more
- Vegfa (vascular endothelial growth factor A): ISO PMID:22771446

Shown not to apply (12):
- Cd40 : no association, ISO PMID:15307939
- Ctla4 : no association, ISO PMID:9861324
- Esr2 : no association, ISO PMID:11180758
- Icam1 : no association, ISO PMID:17873320
- Il10 : no association, ISO PMID:15497451
- Il18 : no association, ISO PMID:16571086
- Il23r : no association, ISO PMID:19021011
- Lta : no association, ISO PMID:7928443
- Ptpn22 : no association, ISO PMID:17608818
- Tg : no association, ISO PMID:18656705
- Tshr : no association, ISO PMID:21155717
- Vdr : no association, ISO PMID:11134121; ISO PMID:16279845

Further genes annotated to more specific terms (8):
Ptgs2 Il1a Scd2 Pparg Kif1a Ccl2 Ca1 Il1rn

Identifier: DOID:12361
Synonyms: autoimmune hyperthyroidism; Basedow's disease; Basedow disease; Basedows disease; exophthalmic goiter; exophthalmic goiters
Parent terms: is a autoimmune disease of endocrine system; is a goiter; is a hyperthyroidism; is a orbital disease
Child terms with annotated genes: Graves ophthalmopathy (22)
